Organism: Mus musculus
Source: miEAA, miRWalk GO mature

microRNAs (2):
mmu-miR-340-5p, mmu-let-7b-5p

microRNA set: GO0048515 spermatid differentiation
